Organism: Xenopus laevis
Source: Gene Ontology annotations
Aspect: biological process
Evidence codes: IEA electronic annotation

Genes annotated directly: acts upstream of or within, IEA (4):
gap43.L gap43.S socs6.L socs6.S

Further genes annotated to more specific terms (29):
- app.L (amyloid beta precursor protein L homeolog)
- bap1.L (BRCA1 associated deubiquitinase 1 L homeolog)
- bmpr2.S (bone morphogenetic protein receptor type II S homeolog)
- cdh2.L (cadherin 2 L homeolog)
- celsr2.L (cadherin EGF LAG seven-pass G-type receptor 2 L homeolog)
- edil3.L (EGF like repeats and discoidin domains 3 L homeolog)
- ephx2.L (epoxide hydrolase 2, cytoplasmic L homeolog)
- fgf13.L
- fgf9.S
- fto.L (FTO alpha-ketoglutarate dependent dioxygenase L homeolog)
- igfbpl1.L
- il11ra.L (interleukin 11 receptor subunit alpha L homeolog)
- jup.S (junction plakoglobin S homeolog)
- kazald1.L (Kazal type serine peptidase inhibitor domain 1 L homeolog)
- kazald1.S (Kazal type serine peptidase inhibitor domain 1 S homeolog)
- lamtor1.S (late endosomal/lysosomal adaptor, MAPK and MTOR activator 1 S homeolog)
- lamtor2.L (late endosomal/lysosomal adaptor, MAPK and MTOR activator 2 L homeolog)
- lamtor2.S (late endosomal/lysosomal adaptor, MAPK and MTOR activator 2 S homeolog)
- mig30.L (mig30 L homeolog)
- mig30.S (mig30 S homeolog)
- plaa.S (phospholipase A2-activating protein S homeolog)
- plxna3.L (plexin A3 L homeolog)
- plxna4.L (plexin A4 L homeolog)
- plxna4.S (plexin A4 S homeolog)
- sh3bp4.L (SH3-domain binding protein 4 L homeolog)
- sh3bp4.S (SH3-domain binding protein 4 S homeolog)
- slc44a4.L (solute carrier family 44 member 4 L homeolog)
- stk11.L (serine/threonine kinase 11 L homeolog)
- stk11.S (serine/threonine kinase 11 S homeolog)

GO term: regulation of growth
Any process that modulates the frequency, rate or extent of the growth of all or part of an organism so that it occurs at its proper speed, either globally or in a specific part of the organism's development.
Identifier: GO:0040008
Parent terms: is a regulation of biological process
Regulates: regulates growth
Child terms with annotated genes: regulation of cell growth (23); regulation of growth rate (1); negative regulation of growth (4); positive regulation of growth (7); regulation of developmental growth (12)
